Phenotype: impaired mucociliary clearance
Species: Mus musculus
Database: Mouse Genome Informatics, Mammalian Phenotype annotations of single-gene genotypes
Description: reduced ability to remove mucus and other foreign particles and microorganisms from the lungs by directed ciliary movement and secretory activity of the tracheobronchial submucosal glands
Identifier: MP:0010752
Parent terms: is a abnormal mucociliary clearance

Genes whose perturbation gives this phenotype (13):
- Nme5 (NME/NM23 family member 5): Nme5<tm1Lex>/Nme5<tm1Lex> PMID:21746835
- Cfap206 (cilia and flagella associated protein 206): Cfap206<tm1.2Gos>/Cfap206<tm1.2Gos> PMID:32376681
- Gas2l2 (growth arrest-specific 2 like 2): Gas2l2<tm1a(KOMP)Wtsi>/Gas2l2<tm1a(KOMP)Wtsi> PMID:30665704
- Ak7 (adenylate kinase 7): Ak7<Gt(OST434404)Lex>/Ak7<Gt(OST434404)Lex> PMID:21746835
- Kif27 (kinesin family member 27): Kif27<Gt(OST441915)Lex>/Kif27<Gt(OST441915)Lex> PMID:21746835
- Cby1 (chibby family member 1, beta catenin antagonist): Cby1<tm1Ktkm>/Cby1<tm1Ktkm> PMID:19364920
- Dpcd (deleted in primary ciliary dyskinesia): Dpcd/Poll<Gt(OST280355)Lex>/Dpcd/Poll<Gt(OST280355)Lex> PMID:20080492
- Spag17 (sperm associated antigen 17): Spag17<tm1d(KOMP)Wtsi>/Spag17<tm1d(KOMP)Wtsi> PMID:23418344
- Muc5b (mucin 5, subtype B, tracheobronchial): Muc5b<tm1.2Evns>/Muc5b<tm1.2Evns> PMID:24317696
- Cfap54 (cilia and flagella associated protein 54): Cfap54<Gt(IST10309B2)Tigm>/Cfap54<Gt(IST10309B2)Tigm> PMID:26224312
- Zmynd10 (zinc finger, MYND domain containing 10): Zmynd10<tm1(KOMP)Wtsi>/Zmynd10<tm1(KOMP)Wtsi> PMID:29601588
- Odad4 (outer dynein arm complex subunit 4): Odad4<em#Omra>/Odad4<em#Omra> PMID:27486780
- Crb3 (crumbs family member 3): Crb3<tm1.2Lprs>/Crb3<tm1.2Lprs> PMID:26631503
